Organism: Homo sapiens
Source: GeneSigDB
Tissue: Colon
Study organism: Human
Platform: Custom cDNA Array
Source paper: PMID 11906190, Table2b-21

Genes (53):
LCOR, PRH2, PICALM, DDX18, ACTR3, VCL, GTF2I, NPR1, EGR4, PFKFB3, MDH1B, KCNMB4, CACNG1, RALB, STAT3, TUBB6, AP2B1, TXNRD1, CSNK2A1, MYC, PPP1R12A, C15orf62, ETNK1, INTS7, PSMC6,
ATL2, TOB1, WARS1, SKIC3, FRAS1, DLST, AIFM2, SHLD1, SMC4, FAIM, CSNK2A2, WIPF2, FOXO3, PPP1R2, ASRGL1, KIF20B, CLDN17, PTAR1, PIK3C2A, SLC16A1, SUMO1, IARS1, TAF6, FLT1, PCSK1,
NPEPPS, SACK1D, MAP3K9

Signature: Colon_Iizaka02_72genes
TABLE 2b-2 List of Down-Regulated Genes by Aspirin in SW480  SW948  but Not in SNU-C4 * Unknown genes contain genes such as ESTs and hypothetical proteins  whose function is unclear.
